Organism: Homo sapiens
Source: Harmonizome dataset Pathway Commons Protein-Protein Interactions
Set type: interacting protein
Association: protein-protein associations from low-throughput or high-throughput protein-protein interaction data
Measurement: association by data aggregation

Genes (111):
- NDUFA5 (NADH:ubiquinone oxidoreductase subunit A5)
- PHB2 (prohibitin 2)
- YME1L1 (YME1 like 1 ATPase)
- OSBPL8 (oxysterol binding protein like 8)
- PARS2 (prolyl-tRNA synthetase 2, mitochondrial)
- RNF2 (ring finger protein 2)
- LAGE3 (L antigen family member 3)
- HLA-H (major histocompatibility complex, class I, H (pseudogene))
- TMLHE (trimethyllysine hydroxylase, epsilon)
- RHOC (ras homolog family member C)
- RPL30 (ribosomal protein L30)
- ENDOD1 (endonuclease domain containing 1)
- BLOC1S5 (biogenesis of lysosomal organelles complex 1 subunit 5)
- SARS2 (seryl-tRNA synthetase 2, mitochondrial)
- ABHD10 (abhydrolase domain containing 10, depalmitoylase)
- HACD3 (3-hydroxyacyl-CoA dehydratase 3)
- TWNK (twinkle mtDNA helicase)
- NFKBIB (NFKB inhibitor beta)
- CHEK1 (checkpoint kinase 1)
- NFKB2 (nuclear factor kappa B subunit 2)
- NIPSNAP1 (nipsnap homolog 1)
- SURF4 (surfeit 4)
- CDC37 (cell division cycle 37, HSP90 cochaperone)
- NIPSNAP2 (nipsnap homolog 2)
- TMEM38B (transmembrane protein 38B)
- NFKB1 (nuclear factor kappa B subunit 1)
- TCEAL2 (transcription elongation factor A like 2)
- CLPB (ClpB family mitochondrial disaggregase)
- RER1 (retention in endoplasmic reticulum sorting receptor 1)
- PGRMC1 (progesterone receptor membrane component 1)
- CDC45 (cell division cycle 45)
- PLEC (plectin)
- IKBKG (inhibitor of nuclear factor kappa B kinase regulatory subunit gamma)
- TMX1 (thioredoxin related transmembrane protein 1)
- MICU1 (mitochondrial calcium uptake 1)
- CTNND1 (catenin delta 1)
- GRK5 (G protein-coupled receptor kinase 5)
- MRPS9 (mitochondrial ribosomal protein S9)
- ENPP1 (ectonucleotide pyrophosphatase/phosphodiesterase 1)
- ATL3 (atlastin GTPase 3)
- HADHB (hydroxyacyl-CoA dehydrogenase trifunctional multienzyme complex subunit beta)
- PHB1 (prohibitin 1)
- SEL1L (SEL1L adaptor subunit of SYVN1 ubiquitin ligase)
- LMAN1 (lectin, mannose binding 1)
- HADHA (hydroxyacyl-CoA dehydrogenase trifunctional multienzyme complex subunit alpha)
- COX11 (cytochrome c oxidase copper chaperone COX11)
- PRKCSH (PRKCSH beta subunit of glucosidase II)
- EPPK1 (epiplakin 1)
- PRKCI (protein kinase C iota)
- ASPH (aspartate beta-hydroxylase)
- KEAP1 (kelch like ECH associated protein 1)
- TIMM8A (translocase of inner mitochondrial membrane 8A)
- INA (internexin neuronal intermediate filament protein alpha)
- RELA (RELA proto-oncogene, NF-kB subunit)
- RABGAP1 (RAB GTPase activating protein 1)
- CRNN (cornulin)
- CHUK (component of inhibitor of nuclear factor kappa B kinase complex)
- UBC (ubiquitin C)
- NSUN4 (NOP2/Sun RNA methyltransferase 4)
- NFKBIA (NFKB inhibitor alpha)
- RPL6 (ribosomal protein L6)
- CDK2 (cyclin dependent kinase 2)
- BCAP31 (B cell receptor associated protein 31)
- NBR1 (NBR1 autophagy cargo receptor)
- SPCS3 (signal peptidase complex subunit 3)
- TMEM160 (transmembrane protein 160)
- SELE (selectin E)
- MRPL38 (mitochondrial ribosomal protein L38)
- STK4 (serine/threonine kinase 4)
- DIP2B (DIP2 acetate--CoA ligase B (putative))
- MICU2 (mitochondrial calcium uptake 2)
- PAN2 (poly(A) specific ribonuclease subunit PAN2)
- LLGL1 (LLGL scribble cell polarity complex component 1)
- TIMM8B (translocase of inner mitochondrial membrane 8 homolog B)
- NEFM (neurofilament medium chain)
- NGLY1 (N-glycanase 1)
- KRT4 (keratin 4)
- GTF3C3 (general transcription factor IIIC subunit 3)
- NDUFS2 (NADH:ubiquinone oxidoreductase core subunit S2)
- CEP78 (centrosomal protein 78)
- UGGT1 (UDP-glucose glycoprotein glucosyltransferase 1)
- MAP3K8 (mitogen-activated protein kinase kinase kinase 8)
- SEC62 (SEC62 preprotein translocation factor)
- PIP4K2A (phosphatidylinositol-5-phosphate 4-kinase type 2 alpha)
- DDX3X (DEAD-box helicase 3 X-linked)
- ANXA1 (annexin A1)
- VAPA (VAMP associated protein A)
- GTF3C1 (general transcription factor IIIC subunit 1)
- VIM (vimentin)
- GTF2I (general transcription factor IIi)
- EMC1 (ER membrane protein complex subunit 1)
- ERLEC1 (endoplasmic reticulum lectin 1)
- STK3 (serine/threonine kinase 3)
- GPC4 (glypican 4)
- SPAG5 (sperm associated antigen 5)
- VTI1A (vesicle transport through interaction with t-SNAREs 1A)
- SPCS2 (signal peptidase complex subunit 2)
- EMILIN3 (elastin microfibril interfacer 3)
- SAV1 (salvador family WW domain containing protein 1)
- FLOT1 (flotillin 1)
- RPS13 (ribosomal protein S13)
- KRT73 (keratin 73)
- TIMM13 (translocase of inner mitochondrial membrane 13)
- TNIP2 (TNFAIP3 interacting protein 2)
- RAD54L2 (RAD54 like 2)
- MARK2 (microtubule affinity regulating kinase 2)
- EPDR1 (ependymin related 1)
- RELB (RELB proto-oncogene, NF-kB subunit)
- SQSTM1 (sequestosome 1)
- REL (REL proto-oncogene, NF-kB subunit)
- TRMT61B (tRNA methyltransferase 61B)

Set: GLG1
golgi glycoprotein 1.  (NCBI Entrez Gene Database, 2734)
Link: http://www.ncbi.nlm.nih.gov/gene/2734
